Organism: Mus musculus
Source: Gene Ontology annotations
Aspect: biological process
Evidence codes: IDA direct assay; IEP expression pattern; IMP mutant phenotype

Genes annotated directly (2):
- Mkln1 (muskelin 1, intracellular mediator containing kelch motifs): involved in, IDA (occurs in GABA-ergic synapse; occurs in hippocampal formation) PMID:21482357; IEP (occurs in GABA-ergic synapse; occurs in hippocampal formation) PMID:21482357; IMP (occurs in GABA-ergic synapse; occurs in hippocampal formation) PMID:21482357
- Rab4a (RAB4A, member RAS oncogene family): involved in, IDA (occurs in glutamatergic synapse; occurs in hippocampal formation) PMID:24217640; IMP (occurs in glutamatergic synapse; occurs in hippocampal formation) PMID:24217640

GO term: neurotransmitter receptor transport postsynaptic membrane to endosome
Vesicle-mediated transport of a neurotransmitter receptor complex from the postsynaptic membrane to the postsynaptic early endosome.
Identifier: GO:0098968
Parent terms: is a vesicle-mediated transport; is a receptor localization to synapse
